Organism: Macaca mulatta
Source: Gene Ontology annotations
Aspect: biological process
Evidence codes: IBA biological aspect of ancestor; IEA electronic annotation

Genes annotated directly (6):
- GKAP1 (G kinase anchoring protein 1): involved in, IEA
- GUCY2C (guanylate cyclase 2C): involved in, IBA
- GUCY2D (guanylate cyclase 2D, retinal): involved in, IBA
- GUCY2F (guanylate cyclase 2F, retinal): involved in, IBA
- NPR2 (natriuretic peptide receptor 2): involved in, IEA; IBA
- PRKG1 (protein kinase cGMP-dependent 1): involved in, IEA

Genes annotated directly: involved in, IBA; IEA (4):
- NPPC (natriuretic peptide C)
- NPR1 (natriuretic peptide receptor 1)
- NPPB (natriuretic peptide B)
- NPPA (natriuretic peptide A)

GO term: receptor guanylyl cyclase signaling pathway
The series of molecular signals initiated by an extracellular ligand binding to a receptor on the surface of the target cell where the receptor possesses guanylyl cyclase activity, and converts GTP to cGMP upon activation, and ending with the regulation of a downstream cellular process, e.g. transcription.
Identifier: GO:0007168
Synonyms: receptor guanylate cyclase signaling pathway; receptor guanylyl cyclase signalling pathway
Parent terms: is a enzyme-linked receptor protein signaling pathway
